# NADPH dehydrogenase (quinone) activity

Organism: Danio rerio
Source: Gene Ontology annotations
Aspect: molecular function
Evidence codes: ISS sequence or structural similarity

Catalysis of the reaction: NADPH + H+ + a quinone = NADP+ + a quinol.

Genes annotated directly (1):
- vat1 (vesicle amine transport 1): enables, ISS

Identifier: GO:0008753
Parent terms: is a NAD(P)H dehydrogenase (quinone) activity; is a NADPH dehydrogenase activity
